Transcription factor: DOT1L (DOT1 like histone lysine methyltransferase)
Species: Homo sapiens
Database: ChEA3 tissue library, heart
Content: genes co-expressed with the factor in samples of this tissue

Co-expressed genes (300):
KDM6B RNF44 CPSF1 MATCAP1 CHERP PRRC2A NELFA KMT2B ACVR1B SYNGAP1 NUP62 ERF ARHGAP39 TCF3 KCTD15 SOX12 PAK4 GTF2IRD1 CCAR2 RABL6 SMARCB1 SEMA4C CPSF7 STRN4 FOXP4
NINL SMARCA4 PBX2 RAVER1 RAI1 IGSF3 NUP210 KHDRBS1 UNK ZBTB12 HNRNPUL1 FGD1 LMNB2 H2AX SF3A2 CHTF18 FBXO46 POLDIP3 VANGL2 PTOV1 CRTC1 NISCH ZMYM3 MDK SPSB4
LIG1 LLGL2 RPL18 ZNF496 RTL5 RNPS1 WDR6 SEPTIN9 PCED1A EFNB3 NOLC1 TRIM28 BCL9 ASXL1 RTKN COL18A1 ZNF48 EFNA2 ANO8 PHRF1 PIAS4 MEX3A TGIF2 SSRP1 DHX30
TEAD3 SMO DNMT3A BCAR1 LLGL1 CNOT3 UBA1 IGF2BP2 QARS HDAC6 MIR1915HG MGRN1 CYTH2 SIN3B AGER DAB2IP PPRC1 ACIN1 PATZ1 NLGN3 EWSR1 SLC25A6 NECTIN2 PLCXD1 TOP3B
PI4KAP2 HAPLN4 SSBP3 USP22 MACROH2A2 INTS1 SDK1 FBXL12 ITM2C ZNF512B PCGF2 PABPN1 DDX11 CABIN1 CLK2 PRR12 PAFAH1B3 NME4 SLC25A5 KIFC1 FUS HDGF GIGYF1 SNRNP200 RAB11FIP3
CCDC97 KHSRP VARS2 OGDHL NONO DHDH DHX34 GATA4 FOXM1 RGS12 MARK4 SF1 INCENP B4GALNT4 ZNF467 MDFI SREBF2 SCRIB NUP188 TYMS NFRKB EDC3 LRRC61 CACNA2D2 MCM7
SETD1A UBE2O RPL29 REXO1 BAG6 SMPD4 LRCH4 GPR173 AMBRA1 PYGO2 NRM UNC5CL SRSF2 IFT140 FANCE BICRA LMNB1 TMEM94 EFTUD2 GYG2 SLC5A6 ATXN7L3 MLLT1 RHOT2 TEAD2
XAB2 TRIM24 EIF4H MOV10 DCAF15 AKAP8L ZNF74 RAPGEFL1 FSCN1 PRMT6 KRT8 DHRS13 MSI1 CPXM1 C16orf96 CSNK1D FAM171A2 NAA40 USP36 PFAS EHMT2 CNTROB SF3B2 SACK1H XRCC3
ZC3H3 C20orf96 NIPSNAP1 BEX1 MYCN SETDB1 DDX51 PTMS RASSF5 C1orf159 MGAT3 AHDC1 CLASRP MLST8 MAP1S IRF2BPL MVB12B EMILIN2 ATAT1 DUSP5 SCAF1 TRIB1 PHF13 CIC LRFN1
TTLL4 GEMIN4 LAS1L DBF4B RCOR2 MAGEF1 MTA2 MED24 MARCKSL1 RBM15B AUTS2 PKDCC AKAP17A FGFR3 TAF6 TELO2 NT5DC2 GGA2 FAM171A1 CGNL1 PAGR1 MCM2 BRSK1 EVL PRXL2B
SAMD4B PRR5 GAK RPL10A U2AF1 RP11-22B23.1 HIC2 WNT5A LDB1 NAT14 CDC42BPG TUBB CADM4 POM121 ADAT3 EBF4 SUGP2 KDM5C PAQR6 IRS1 PLEKHH1 ADAMTS13 GTSE1 PRRT2 USP11
GABBR1 SOX8 PLCG1 EMID1 ZNF777 ASPNAT APEX1 PLAGL2 SMARCD1 DEAF1 MAPK8IP3 KLHDC4 E2F1 DKKL1 DUSP16 EEF1G ATXN7L2 CACNA1H CCNJL PTBP1 LRRC75B BAP1 HNRNPL TMC6 TIMELESS
